Organism: Homo sapiens
Source: Harmonizome dataset HMDB Metabolites of Enzymes
Set type: metabolite
Association: protein-metabolite associations by manual literature curation
Measurement: association by literature curation

Genes (30):
PLB1, LIPC, LIPF, MOGAT1, PNLIPRP2, GPAT3, CPT2, LIPE, CPT1A, LIPG, MTTP, DGAT2, PNLIP, LIPA, CPT1B, APOC2, LPL, PNLIPRP3, PLIN4, PNPLA4, PNPLA2, MOGAT3, CES1, MGLL, DGAT1,
P4HB, PNPLA3, MOGAT2, CEL, PNLIPRP1

Set: TG(16:0/16:0/20:0)[iso3]
Link: http://www.hmdb.ca/metabolites/HMDB05358
